LINC00337
Homo sapiens, Enrichr library lncHUB lncRNA Co-Expression

Set type: genes whose expression correlates most with the named gene across public RNA-seq samples
Resource: https://amp.pharm.mssm.edu/lnchub/

Genes (100):
- HESX1 (HESX homeobox 1)
- ATAD3B (ATPase family AAA domain containing 3B)
- DPPA2 (developmental pluripotency associated 2)
- NLRP7 (NLR family pyrin domain containing 7)
- KHDC3L (KH domain containing 3 like, subcortical maternal complex member)
- WDHD1 (WD repeat and HMG-box DNA binding protein 1)
- RAD54L (RAD54 like)
- NANOG (Nanog homeobox)
- WDR62 (WD repeat domain 62)
- ORC6 (origin recognition complex subunit 6)
- ZNF296 (zinc finger protein 296)
- NOP2 (NOP2 nucleolar protein)
- NODAL (nodal growth differentiation factor)
- SNRPC (small nuclear ribonucleoprotein polypeptide C)
- ATAD3A (ATPase family AAA domain containing 3A)
- KIF2C (kinesin family member 2C)
- TET1 (tet methylcytosine dioxygenase 1)
- ZFP42 (ZFP42 zinc finger protein)
- MAD2L2 (mitotic arrest deficient 2 like 2)
- DCAF4 (DDB1 and CUL4 associated factor 4)
- TNFRSF8 (TNF receptor superfamily member 8)
- DNMT3B (DNA methyltransferase 3 beta)
- DPPA5 (developmental pluripotency associated 5)
- SHPK (sedoheptulokinase)
- UQCRHL (ubiquinol-cytochrome c reductase hinge protein like)
- KLF17 (KLF transcription factor 17)
- AURKB (aurora kinase B)
- LIN28A (lin-28 RNA binding posttranscriptional regulator A)
- MAGOHB (mago homolog B, exon junction complex subunit)
- SALL4 (spalt like transcription factor 4)
- MSH2 (mutS homolog 2)
- RAD51 (RAD51 recombinase)
- NLRP2 (NLR family pyrin domain containing 2)
- PIF1 (PIF1 5'-to-3' DNA helicase)
- PRIM1 (DNA primase subunit 1)
- DNMT3L (DNA methyltransferase 3 like)
- CENPA (centromere protein A)
- HYAL4 (hyaluronidase 4)
- ORC1 (origin recognition complex subunit 1)
- HROB (homologous recombination factor with OB-fold)
- CDT1 (chromatin licensing and DNA replication factor 1)
- MIS18A (MIS18 kinetochore protein A)
- MRS2 (magnesium transporter MRS2)
- HOXB1 (homeobox B1)
- TLE7 (TLE family member 7)
- C14orf39 (chromosome 14 open reading frame 39)
- ZSCAN10 (zinc finger and SCAN domain containing 10)
- TRIM60 (tripartite motif containing 60)
- SPSB2 (splA/ryanodine receptor domain and SOCS box containing 2)
- SLIRP (SRA stem-loop interacting RNA binding protein)
- NSUN5 (NOP2/Sun RNA methyltransferase 5)
- PRDM14 (PR/SET domain 14)
- POP7 (POP7 ribonuclease P/MRP subunit)
- OIP5 (Opa interacting protein 5)
- LIN28B (lin-28 RNA binding posttranscriptional regulator B)
- MRTO4 (MRT4 homolog, ribosome maturation factor)
- ZFP57 (ZFP57 zinc finger protein)
- GDF3 (growth differentiation factor 3)
- TRIM71 (tripartite motif containing 71)
- UTF1 (undifferentiated embryonic cell transcription factor 1)
- KTI12 (KTI12 chromatin associated homolog)
- C19orf85 (chromosome 19 open reading frame 85)
- KHDC1L (KH domain containing 1 like)
- DND1 (DND microRNA-mediated repression inhibitor 1)
- MYBL2 (MYB proto-oncogene like 2)
- POU5F1 (POU class 5 homeobox 1)
- KLRG2 (killer cell lectin like receptor G2)
- OOEP (oocyte expressed protein)
- VENTX (VENT homeobox)
- AEN (apoptosis enhancing nuclease)
- POU5F1B (POU class 5 homeobox 1B)
- CCNF (cyclin F)
- IGF2BP1 (insulin like growth factor 2 mRNA binding protein 1)
- CHEK2 (checkpoint kinase 2)
- RPUSD3 (RNA pseudouridine synthase D3)
- NUDT1 (nudix hydrolase 1)
- FOXH1 (forkhead box H1)
- TRIML2 (tripartite motif family like 2)
- ERCC6L (ERCC excision repair 6 like DNA helicase)
- ARID3B (AT-rich interaction domain 3B)
- RFC2 (replication factor C subunit 2)
- NANOGP8 (Nanog homeobox retrogene P8)
- TEAD4 (TEA domain transcription factor 4)
- NOC2L (NOC2 like nucleolar associated transcriptional repressor)
- CDC25A (cell division cycle 25A)
- MSTO1 (misato mitochondrial distribution and morphology regulator 1)
- DPPA3 (developmental pluripotency associated 3)
- CDCA3 (cell division cycle associated 3)
- HES3 (hes family bHLH transcription factor 3)
- HJURP (Holliday junction recognition protein)
- MIIP (migration and invasion inhibitory protein)
- RRP1 (ribosomal RNA processing 1)
- ZYG11A (zyg-11 family member A, cell cycle regulator)
- FRAT2 (FRAT regulator of Wnt signaling pathway 2)
- DLGAP5 (DLG associated protein 5)
- SLC7A3 (solute carrier family 7 member 3)
- DPPA4 (developmental pluripotency associated 4)
- L1TD1 (LINE1 type transposase domain containing 1)
- TRIM75 (tripartite motif containing 75)
- ZNF723 (zinc finger protein 723)
